TIMM21 (Homo sapiens): relations recorded in MSigDB transcription factor motif sets

TIMM21 has its expression controlled by NRF1; TCF3.